L.henle, Kidney
Mus musculus, singleCellBase

Papers: Only Hyperuricemia with Crystalluria, but not Asymptomatic Hyperuricemia, Drives Progression of Chronic Kidney Disease
Tissue: Kidney

Markers, PMID 32938648 (5):
Scl12a1, Egf, Sgcz, Erbb4, Ptger3
